chloride channel complex
Macaca mulatta, Gene Ontology annotations

An ion channel complex through which chloride ions pass.

Identifier: GO:0034707
Parent terms: is a monoatomic ion channel complex
Child terms with annotated genes: glycine-gated chloride channel complex (3)
Aspect: cellular component
Evidence codes: IBA biological aspect of ancestor; IEA electronic annotation

Genes annotated directly (1):
- CLCN7 (chloride voltage-gated channel 7): part of, IBA; IEA

Genes annotated directly: part of, IEA (6):
ANO6, BEST1, GABRA4, GABRB3, GABRG2, OSTM1

Further genes annotated to more specific terms (3):
- GLRA1 (glycine receptor alpha 1)
- GLRA3 (glycine receptor alpha 3)
- GLRB (glycine receptor beta)
